glomerulus morphogenesis
Homo sapiens, miEAA, miRPathDB GO Biological process mature

microRNAs (2):
- hsa-miR-34c-5p
- hsa-miR-29b-3p
